Relations of Homo sapiens GNA13 in MSigDB transcription factor motif sets, through Pathway Commons

GNA13 has its expression controlled by AR; ESRRA; IRF7; LEF1; LHX3; MEIS1; MSX1; MYC; MYCN; TCF3; VSX1.